Organism: Homo sapiens
Source: ChEA3 tissue library, breast
Content: genes co-expressed with the factor in samples of this tissue

Co-expressed genes (300):
TIA1, TRMT13, RSRP1, CLK1, SUPT7L, YTHDC2, ZNF266, SACM1L, TTC14, CD46, CEPT1, RNF217, ZNF195, ETNK1, ZNF83, UBR1, TMEM41B, GSAP, DMTF1, ERCC5, STIM2, ORMDL1, MMP10, LPAR6, ANKRD49,
PTPRZ1, TRIM5, RP11-488L18.4, CERS3, ZNF528, SLC6A11, AMY2B, SLC22A3, PHF11, RCOR3, ANKRD10, AHSA2P, LIG4, IRAK4, DOP1A, ZNF577, TMEM168, RBM5, ELMOD2, CYP2R1, RBM39, LRAT, CARD8, ZNF326, N4BP2L2,
UBA6, ARGLU1, FAM111A, UBA3, CLCA4, CLHC1, MSANTD2, RBM6, LPCAT2, CCNT2, ENTPD3, ANAPC4, CTSV, LAMC2, ANGEL2, TMEM154, KHDC4, PJVK, ITGA6, POGLUT1, TRIM52, TMEM260, MICAL2, CEP44, RNF144B,
DCAF8, PLCD4, PLA2G4A, ATM, TRAF5, USP15, LAMA3, CPA4, PTBP2, ZSCAN29, DSC3, TENM2, ENDOD1, TMX3, CWH43, FLRT2, HEPH, EDNRA, SLC35F3, GJB2, PRPF39, ANKLE2, TMEM40, IVNS1ABP, DIPK1A,
DNAJB14, DGKA, RABGAP1L, FAT2, SLC38A5, GK, TTC17, COL17A1, CDH13, GPCPD1, ZRANB2, RBM26, CLEC2D, SLC33A1, LIMA1, STON2, INTS6L, DCBLD1, ZNF300, ADTRP, ATP10D, MTMR10, DNAJC16, CBR4, IFNK,
ZNF559, FAP, CLCA2, DDX17, TRAF3IP3, CNTN1, PIGN, ZNF700, RCBTB2, MFSD6, VEZT, PCMTD1, PHKB, DSC2, CCDC14, TMEM181, LGALS7, CDHR1, ZNF558, TVP23B, MAP3K4, ADAM28, VPS8, HEPHL1, KANK4,
TMBIM4, FLRT3, RASSF9, UNC50, GNRHR, VWA5A, SLC16A4, PSG4, LGALS8, KRT16P5, DNAJC10, CMAHP, TMEM87B, MORC3, RELCH, CCT6A3P, WDR11, ANKRD13A, CD52, RCHY1, IGFL3, KRT6C, CDC16, MTERF2, CIAO2AP2,
LUC7L2, XYLT1, SORL1, HERC2P9, RMDN2, FN1, RIMKLB, ZNF37BP, JKAMP, HERC2P2, ZNF841, RASSF10, STX7, TLL1, MTAP, SRSF8, GLT8D1, PTGFRN, ZNF655, MKNK1, MAP4K5, ZNF432, ARSI, DUOXA1, ZNF582,
ZNF621, PPWD1, TMEM117, MARCHF1, SRSF5, SPG11, BBS2, BPGM, ZDHHC17, SLMAP, TMEM9B, JAK3, CASP1, MARCHF7, WSB1, LRIG2, SLC6A15, KATNBL1, PAXBP1, FGD6, GJA1, PYROXD1, PTCD3, CDK17, TM2D1,
ZNF542P, TMEM50B, ITGB6, POLI, TUBA4A, CFAP44, AGA, MTRF1, IP6K2, SLC39A10, RHBDD1, ACER3, IL1RAP, CCDC66, PIGB, RCBTB1, C2CD5, SLC2A1, ARHGEF38, CERKL, ATP2C1, PIGG, TMC7, RNF152, TMEM161B,
HLA-DOB, GLIPR1, ARL6IP5, KRT75, NAPB, FAM76B, NAIP, PTGS2, ANO6, VPS13C, L3MBTL3, DSC1, TP53AIP1, RWDD3, MYSM1, C22orf15, ARL17B, GPNMB, NIBAN3, GJA5, HSPA4L, ARL15, FBXL2, NR2C1, TNFAIP8,
UGGT2, MOB3B, BMS1P1, TENT2, TPP2, MCHR1, CRLF3, TARBP1, FRRS1, ENTPD7, NEK9, CPEB4, HNRNPDL, STAP1, PARP8, DSE, CDRT4, N4BP2L1, CYLD, CHD9, ZNF615, HEATR5B, FBXO39, INTS6, MTERF4

Transcription factor: ZBED5 (zinc finger BED-type containing 5)
